Gene set: single-stranded RNA binding (GO:0003727)
Species: Caenorhabditis elegans
Database: WormEnrichr library GO Molecular Function 2018
Set type: genes annotated to a Gene Ontology molecular function

Genes (24):
- rpb-4 (RNA polymerase Rpb4/RPC9 core domain-containing protein)
- pos-1 (RNA-binding protein pos-1)
- spt-4 (Transcription elongation factor SPT4)
- rnp-8 (RRM domain-containing protein)
- unc-75 (RRM domain-containing protein)
- alg-2 (Protein argonaute-1)
- mex-5 (Zinc finger protein mex-5)
- drh-3 (Helicase ATP-binding domain-containing protein)
- rpb-7 (DNA-directed RNA polymerase II subunit RPB7)
- sup-12 (RRM domain-containing protein)
- uaf-1 (Splicing factor U2AF 65 kDa subunit)
- rde-4 (DRBM domain-containing protein)
- mex-3 (Growth-regulating factor;K Homology domain-containing protein)
- exc-7 (RRM domain-containing protein)
- Y53F4B.39 (Beta-lactamase-like protein 2 homolog)
- alg-1 (Protein argonaute-1)
- asd-1 (RRM domain-containing protein)
- tdp-1 (Tar DNA-binding protein homolog 1)
- laf-1 (ATP-dependent RNA helicase laf-1)
- drr-2 (RRM domain-containing protein)
- gld-1 (Female germline-specific tumor suppressor gld-1)
- sea-2 (Signal element on autosome protein 2)
- asd-2 (K Homology domain-containing protein;RNA-binding protein asd-2)
- zfr-1 (DZF domain-containing protein)
